Organism: Mus musculus
Source: Gene Ontology annotations
Aspect: biological process
Evidence codes: IMP mutant phenotype

Genes annotated directly (1):
- Esrp1 (epithelial splicing regulatory protein 1): involved in, IMP PMID:29107558

GO term: regulation of inner ear auditory receptor cell fate specification
Any process that mediates the specification of a cell into an auditory hair cell.
Identifier: GO:0042669
Synonyms: regulation of auditory hair cell fate specification
Parent terms: is a regulation of cell fate specification; is a regulation of inner ear auditory receptor cell differentiation
Regulates: regulates auditory receptor cell fate specification
